tle3
Homo sapiens, Harmonizome dataset GeneRIF Biological Term Annotations

transducin-like enhancer of split 3. This gene encodes a transcriptional co-repressor protein that belongs to the transducin-like enhancer family of proteins. The members of this family function in the Notch signaling pathway that regulates determination of cell fate during development. Expression of this gene has been associated with a favorable outcome to chemotherapy with taxanes for ovarian carcinoma. Alternate splicing results in multiple transcript variants. Additional alternatively spliced transcript variants of this gene have been described, but their full-length nature is not known. [provided by RefSeq, Sep 2013] (NCBI Entrez Gene Database, 7090)

Set type: biological term
Association: gene-biological term associations from literature-supported statements describing functions of genes
Measurement: association by literature curation

Genes (4):
HESX1 PROP1 TLE1 TLE3
